Organism: Homo sapiens
Source: Alliance of Genome Resources disease annotations
Evidence codes: IAGP association of genotype and phenotype; IDA direct assay; IEA electronic annotation; IEP expression pattern; IMP mutant phenotype

Associated genes (64):
- RSPH1 (radial spoke head component 1): implicated, IAGP PMID:27354594
- GJB3 (gap junction protein beta 3): implicated, IAGP PMID:27354594
- JUNB (JunB proto-oncogene, AP-1 transcription factor subunit): marker, IEP PMID:10874008
- RICTOR (RPTOR independent companion of MTOR complex 2): marker, IEP PMID:27729429
- MIR31 (microRNA 31): marker, IEP PMID:21658006
- IER2 (immediate early response 2): marker, IEP PMID:22120713
- NCOA2 (nuclear receptor coactivator 2): marker, IEP PMID:19198856
- BCL2L2 (BCL2 like 2): marker, IEP PMID:10638987
- ABCB1 (ATP binding cassette subfamily B member 1): implicated via orthology, IEA based on Abcb1b (Rno) | implicated, IAGP PMID:16107775
- STAT5B (signal transducer and activator of transcription 5B): marker, IEP PMID:21826656 | implicated, IMP PMID:23733954
- KMT2B (lysine methyltransferase 2B): implicated, IMP PMID:22713656
- FGFR2 (fibroblast growth factor receptor 2): implicated, IMP PMID:31255687
- ARPC2 (actin related protein 2/3 complex subunit 2): marker, IEP PMID:25107436
- FOS (Fos proto-oncogene, AP-1 transcription factor subunit): marker, IEP PMID:8264230
- TP73 (tumor protein p73): marker, IEP PMID:19956069
- FLT3 (fms related receptor tyrosine kinase 3): implicated, IAGP PMID:33075166
- DNMT3B (DNA methyltransferase 3 beta): implicated, IAGP PMID:19626461
- CCDC17 (coiled-coil domain containing 17): implicated, IAGP PMID:27354594
- HPCA (hippocalcin): marker, IEP PMID:22696308
- GSTM1 (glutathione S-transferase mu 1): implicated, IAGP PMID:12421502
- CYP24A1 (cytochrome P450 family 24 subfamily A member 1): implicated, IAGP PMID:28009432
- FAM151A (family with sequence similarity 151 member A): implicated, IAGP PMID:27354594
- GSK3B (glycogen synthase kinase 3 beta): marker, IEP PMID:21609933
- GPX4 (glutathione peroxidase 4): implicated, IAGP PMID:18850177
- IL16 (interleukin 16): implicated, IAGP PMID:27354594
- STRA6 (signaling receptor and transporter of retinol STRA6): marker, IEP PMID:11358845
- CYP4F8 (cytochrome P450 family 4 subfamily F member 8): implicated, IAGP PMID:27354594
- RGS5 (regulator of G protein signaling 5): implicated, IAGP PMID:27354594
- BRD8 (bromodomain containing 8): marker via orthology, IEA based on Brd8 (Rno)
- CA12 (carbonic anhydrase 12): marker, IEP PMID:10666387
- ERCC6 (ERCC excision repair 6, chromatin remodeling factor): marker, IEP PMID:22966016
- SLC7A5 (solute carrier family 7 member 5): marker, IEP PMID:32359697
- CD44 (CD44 molecule (IN blood group)): implicated, IDA PMID:16425351
- KCNH1 (potassium voltage-gated channel subfamily H member 1): implicated, IAGP PMID:17289873
- GSTT1 (glutathione S-transferase theta 1): implicated, IAGP PMID:12421502; IAGP PMID:12682546
- YME1L1 (YME1 like 1 ATPase): implicated via orthology, IEA based on YME1 (Sce)
- TYMS (thymidylate synthetase): marker via orthology, IEA based on Tyms (Rno)
- TPRX1 (tetrapeptide repeat homeobox 1): implicated, IAGP PMID:27354594
- TPST1 (tyrosylprotein sulfotransferase 1): implicated, IAGP PMID:27354594
- RNASET2 (ribonuclease T2): implicated, IMP PMID:27014725
- BRAF (B-Raf proto-oncogene, serine/threonine kinase): implicated, IAGP PMID:24500602
- MAPK3 (mitogen-activated protein kinase 3): implicated, IDA PMID:25405740
- MAPK8 (mitogen-activated protein kinase 8): marker, IEP PMID:21122381
- RAF1 (Raf-1 proto-oncogene, serine/threonine kinase): marker, IEP PMID:21122381
- MYD88 (MYD88 innate immune signal transduction adaptor): marker, IEP PMID:28533893
- KDR (kinase insert domain receptor): implicated, IDA PMID:25372416; IMP PMID:26325365
- BORCS5 (BLOC-1 related complex subunit 5): implicated, IAGP PMID:27354594
- MAPK1 (mitogen-activated protein kinase 1): implicated, IDA PMID:25405740
- NOD2 (nucleotide binding oligomerization domain containing 2): implicated, IAGP PMID:27354594
- BIRC7 (baculoviral IAP repeat containing 7): marker, IEP PMID:21122381
- JUN (Jun proto-oncogene, AP-1 transcription factor subunit): marker, IEP PMID:8264230
- RUNX1 (RUNX family transcription factor 1): marker, IEP PMID:29747153
- SMARCB1 (SWI/SNF related BAF chromatin remodeling complex subunit B1): marker, IEP PMID:27184481
- EZH2 (enhancer of zeste 2 polycomb repressive complex 2 subunit): implicated, IAGP PMID:21926398
- UTP23 (UTP23 small subunit processome component): implicated, IAGP PMID:26553438
- ERBB3 (erb-b2 receptor tyrosine kinase 3): marker, IEP PMID:16507107
- DOK3 (docking protein 3): implicated, IAGP PMID:27354594
- GATA6 (GATA binding protein 6): implicated, IMP PMID:24452072
- EMX2 (empty spiracles homeobox 2): marker, IEP PMID:28830374
- XRCC1 (X-ray repair cross complementing 1): implicated, IAGP PMID:19908066
- PCSK4 (proprotein convertase subtilisin/kexin type 4): implicated, IAGP PMID:27354594
- RAB24 (RAB24, member RAS oncogene family): implicated, IAGP PMID:27354594
- BCL2L1 (BCL2 like 1): marker, IEP PMID:8625322
- TP53 (tumor protein p53): marker, IEP PMID:8264230

Shown not to apply (1):
- SOCS1 (suppressor of cytokine signaling 1): not marker, IEP PMID:25339048

Further genes annotated to more specific terms (49):
- RAC1 (Rac family small GTPase 1)
- SRC (SRC proto-oncogene, non-receptor tyrosine kinase)
- SMC2 (structural maintenance of chromosomes 2)
- APC (APC regulator of Wnt signaling pathway)
- STAT5A (signal transducer and activator of transcription 5A)
- MIR155 (microRNA 155)
- CTNNB1 (catenin beta 1)
- FOSL2 (FOS like 2, AP-1 transcription factor subunit)
- BCL2 (BCL2 apoptosis regulator)
- MGMT (O-6-methylguanine-DNA methyltransferase)
- SRSF6 (serine and arginine rich splicing factor 6)
- BAX (BCL2 associated X, apoptosis regulator)
- JAK2 (Janus kinase 2)
- MMP9 (matrix metallopeptidase 9)
- GSTP1 (glutathione S-transferase pi 1)
- CHD4 (chromodomain helicase DNA binding protein 4)
- STAT1 (signal transducer and activator of transcription 1)
- PCSK5 (proprotein convertase subtilisin/kexin type 5)
- ANXA7 (annexin A7)
- STAT4 (signal transducer and activator of transcription 4)
- KDM6A (lysine demethylase 6A)
- GSTO1 (glutathione S-transferase omega 1)
- SRSF5 (serine and arginine rich splicing factor 5)
- VEGFC (vascular endothelial growth factor C)
- HMGB1 (high mobility group box 1)
- ABHD5 (abhydrolase domain containing 5, lysophosphatidic acid acyltransferase)
- TGFB1 (transforming growth factor beta 1)
- PIK3CA (phosphatidylinositol-4,5-bisphosphate 3-kinase catalytic subunit alpha)
- FECH (ferrochelatase)
- MIR645 (microRNA 645)
- STAT6 (signal transducer and activator of transcription 6)
- NOS2 (nitric oxide synthase 2)
- FOSL1 (FOS like 1, AP-1 transcription factor subunit)
- PFAS (phosphoribosylformylglycinamidine synthase)
- DAXX (death domain associated protein)
- LOX (lysyl oxidase)
- GATA1 (GATA binding protein 1)
- SLC67A1 (solute carrier family 67 member 1)
- UBR5 (ubiquitin protein ligase E3 component n-recognin 5)
- TET2 (tet methylcytosine dioxygenase 2)
- GSTK1 (glutathione S-transferase kappa 1)
- EEF2 (eukaryotic translation elongation factor 2)
- SRSF4 (serine and arginine rich splicing factor 4)
- FOXA1 (forkhead box A1)
- STAT3 (signal transducer and activator of transcription 3)
- PIK3R3 (phosphoinositide-3-kinase regulatory subunit 3)
- MAP2K7 (mitogen-activated protein kinase kinase 7)
- MMP2 (matrix metallopeptidase 2)
- CSF1R (colony stimulating factor 1 receptor)

Disease: colorectal adenocarcinoma
A colorectal carcinoma that derives from epithelial cells of glandular origin.
Identifier: DOID:0050861
Synonyms: ADENOCARCINOMA OF THE LARGE INTESTINE
Parent terms: is a colorectal carcinoma; is a adenocarcinoma
Child terms with annotated genes: rectum adenocarcinoma (6); colon adenocarcinoma (57)
